# spondyloepiphyseal dysplasia Maroteaux type

Organism: Xenopus laevis
Source: Alliance of Genome Resources disease annotations
Evidence codes: IEA electronic annotation

An osteochondrodysplasia characterized by dysplastic epiphyses, short stature appearing in infancy, short neck, short and stubby hands and feet, platyspondyly, severe brachydactyly, and pelvic abnormalities that has material basis in heterozygous mutation in the TRPV4 gene on chromosome 12q24.11.

Associated genes (2):
- trpv4.L (transient receptor potential cation channel, subfamily V, member 4 L homeolog): implicated via orthology, IEA based on TRPV4 (Hsa)
- trpv4.S (transient receptor potential cation channel, subfamily V, member 4 S homeolog): implicated via orthology, IEA based on TRPV4 (Hsa)

Identifier: DOID:0111553
Synonyms: pseudo-Morquio syndrome, type 2; SEDM; SED, Maroteaux type; spondyloepiphyseal dysplasia of Maroteaux
Parent terms: is a autosomal dominant disease; is a spondyloepiphyseal dysplasia
